# acrodermatitis enteropathica

Organism: Rattus norvegicus
Source: Alliance of Genome Resources disease annotations
Evidence codes: IEA electronic annotation

A metal metabolism disorder characterized by dermatitis around bodily openings and the tips of fingers and toes, alopecia and diarrhea and has material basis in mutation in the SLC39A4 gene that encodes a zinc uptake protein and results in zinc deficiency.

Associated genes (1):
- Slc39a4 (solute carrier family 39 member 4): implicated via orthology, IEA based on SLC39A4 (Hsa), Slc39a4 (Mmu)

Identifier: DOID:0050605
Synonyms: Acrodermatitis enteropathica zinc deficiency type; AEZ
Parent terms: is a acrodermatitis; is a metal metabolism disorder; is a Zinc Deficiency
